# NONHSAG003610

Organism: Homo sapiens
Source: miEAA, NPInter mature

microRNAs (5):
hsa-miR-19b-1-5p, hsa-miR-301a-3p, hsa-miR-326, hsa-miR-330-3p, hsa-miR-455-3p
